# DNA transposition

Organism: Pseudomonas aeruginosa PAO1
Source: Gene Ontology annotations
Aspect: biological process
Evidence codes: IEA electronic annotation

A type of transposition in which a transposable element (transposon) is moved to another part of a genome, either by a cut-and-paste mechanism or a replicative mechanism.

Genes annotated directly: involved in, IEA (15):
- PA0257 (hypothetical protein)
- PA0445 (transposase)
- PA0978 (hypothetical protein)
- PA0979 (hypothetical protein)
- PA0983 (hypothetical protein)
- PA0986 (hypothetical protein)
- PA0987 (hypothetical protein)
- PA1154 (hypothetical protein)
- PA1368 (hypothetical protein)
- PA1937 (hypothetical protein)
- PA1938 (hypothetical protein)
- PA3144
- PA3867 (DNA invertase)
- sss (site-specific tyrosine recombinase XerC)
- xerD (site-specific tyrosine recombinase XerD)

Identifier: GO:0006313
Synonyms: Class II transposition; transposition, DNA-mediated
Parent terms: is a DNA recombination; is a transposition
